# establishment or maintenance of cell polarity regulating cell shape

Organism: Xenopus tropicalis
Source: Gene Ontology annotations
Aspect: biological process
Evidence codes: IBA biological aspect of ancestor

Any cellular process that results in the specification, formation or maintenance of a polarized intracellular organization or cell growth patterns that regulate the shape of a cell.

Genes annotated directly (3):
- parvb (parvin beta): involved in, IBA
- parvg (parvin gamma): involved in, IBA
- parva (parvin alpha): involved in, IBA

Identifier: GO:0071963
Parent terms: is a establishment or maintenance of cell polarity; is a regulation of cell shape
